Organism: Homo sapiens
Source: Harmonizome dataset Klijn et al., Nat. Biotechnol., 2015 Cell Line Gene CNV Profiles
Set type: cell line
Association: gene-cell line associations by copy number variation of gene across cell lines
Measurement: copy number variation by microarray

High copy number (1634):
LINC00879, EPHA6, ARL6, ST3GAL6-AS1, CLDND1, GABRR3, OR5H15, OR5H14, GPR15, RIOX2, CRYBG3, OR5AC2, OR5K4, OR5K1, OR5K2, OR5K3, OR5H6, OR5H1, OR5H2, ST3GAL6, CPOX, COL11A1, NSUN3, DHFR2, CD53,
PROS1, ARL13B, STX19, LINC01140, LMO4, COL21A1, CEPT1, DRAM2, LRIF1, DENND2D, CHI3L2, CHIAP2, HENMT1, EEIG2, NBPF6, BMP5, STMN2, HS2ST1, COL24A1, SELENOF, AK5, CLCA1, PRKACB, IFI44L, IFI44,
LINC01364, MGC27382, CDC7, ABCA4, MIR137HG, SH3GLB1, PTGFR, HCRTR2, MIR942, TTF2, RTCA-AS1, RTCA, CDC14A, DBT, SASS6, LRRC39, TRMT13, SLC71A1, SLC35A3, LOC730081, HEY1, PIGK, FLJ31662, LRRC8C-DT, LRRC8C,
BTBD8, EPHX4, PRPF38B, RNPC3, LOC100129138, FUBP1, DNAJB4, GIPC2, ST6GALNAC5, NEXN, NEXN-AS1, MIGA1, CLCA4, USP33, ZZZ3, CLCA3P, GNG5, RPF1, LRRC8B, CCN1, LRRC8D, AGL, ADGRL4, ADGRL2, SPATA1,
LOC149351, BARHL2, ZNF644, BRDT, MAGI3, DPYD, BCL10, LPAR3, LOC646626, DDAH1, MCOLN3, MCOLN2, C1orf52, DNAI3, TLCD4-RWDD3, RWDD3, TLCD4, ZNF326, GEMIN8P4, CNN3, MIR378G, SLC44A3, DST, MRPS28, ODF2L,
CLCA2, TPD52, SYDE2, TRIM45, VTCN1, MIR553, ZNHIT6, UOX, TTLL7, DNASE2B, SAMD13, AMY1C, AMY1B, MIR4490, MIR760, DNTTIP2, SLC25A24, GPR88, FNDC7, STXBP3, HFM1, NBPF4, LOC400768, LOC124685, ALG14,
LOC729970, TNRC6C, F3, LOC100132240, LRFN5, MIR4423, FRRS1, PALMD, TGFBR3, TMC6, CTBS, FNBP1L, DR1, LOC100131564, CCDC18, NCAPG2, GLMN, RPAP2, C1orf146, GFI1, GCLM, LINC01349, ABCA10, MIR4524B, MIR4524A,
AKNAD1, SSX2IP, LINC01555, KYAT3, RBMXL1, PKN2, GTF2B, LINC01554, AMY2B, PLPPR5, PLPPR4, LOC100129620, LOC729987, SNX7, MIR137, MIR2682, CLCC1, ABCA6, SPATA42, GPSM2, WDR47, GBP2, GBP7, GBP4, EVI5,
RPL5, SNORA66, SNORD21, GBP6, GBP1P1, ABCA9, DIPK1A, VCAM1, DPYD-AS1, VAV3, AMY2A, AMY1A, GBP1, CHORDC1, ACTG1P4, UGDH, GBP3, GLRX, GBP5, ARHGAP29, ABCD3, ABCA8, MTF2, TMED5, EXTL2,
SLC30A7, DPH5, PHTF1, PTBP2, TMC8, FASN, OLFM3, MXRA7, MIR636, SRSF2, MFSD11, JMJD6, METTL23, ST6GALNAC1, LOC100505940, DNAJA1P5, MIR1261, GFRAL, DNAJB6, S1PR1, CCDC57, MIR5708, ZBTB10, CHIA, LRIG2,
ARMC7, SLC16A5, BCAR3, CEP112, SLC16A1, AKR7A2P1, SLC16A1-AS1, BCL2L15, AP4B1-AS1, SLC22A15, NUTF2P4, LOC100506302, RSBN1, UBE3C, TAFA3, NT5C, LOC643441, KCNA3, PPM1J, RHOC, MOV10, SCARNA16, SNHG20, WNT2B, MAB21L3,
VANGL1, RBM15, SLC16A4, SIKE1, PROK1, ABCA5, MIR4256, CTTNBP2NL, LAMTOR5, LOC100129046, CASQ2, LOC100506458, SYCP1, LOC440600, PTPN22, WDR77, OVGP1, C1orf162, ATP5PB, ADORA3, PGBP, INKA2, INKA2-AS1, DDX20, ATP1A1-AS1,
FRG2, CD2, SUMO2, JPT1, PAXIP1, PAXIP1-DT, KCNA10, CYMP, KCNA2, ATP1A1, CAPZA1, ST7L, NGF, LINC00244, PAXIP1-AS2, HTR5A-AS1, HTR5A, RAP1A, PTGFRN, CD101, DUX4L7, DUX4L6, DUX4L5, DUX4L4, DUX4L3,
DUX4L2, DUX4L8, DUX4L1, GPR61, LOC100506257, KCNC4, CIMAP3, SYPL2, LOC643355, CYB561D1, ATXN7L2, PSMA5, SORT1, MYBPHL, RGS9, ESYT2, LINC01160, HSP90B3P, PSRC1, LOC100506459, AMIGO1, OLFML3, SNORD104, SNORA50C, TEX2,
MIR320B1, IGSF3, LOC729683, LIMD2, HMGCLL1, CD58, MIR548AC, MAN1A2, FAM20A, HIPK1, KCND3, SLC6A17, AP4B1, DCLRE1B, CELSR2, NHLH2, STRADA, LOC100507461, SYT6, PRKAR1A, NPAS3, CSDE1, OR4K15, TRIM33, GNAI3,
MNX1-AS1, MNX1, AMPD2, GSTM4, GNAT2, MIR197, GSTM2, ELAPOR1, CFAP276, EN2, PNN, TSPAN2, NOM1, PLSCR4, GSTM1, UBL4B, STRIP1, ALX3, CSF1, AHCYL1, PLSCR2, LOC440981, MAP3K3, PLOD2, TACO1,
LOC390806, RNF32, GSTM5, GYG1, HLTF, SPTSSA, SARS1, KCNJ16, EGLN3, PITPNC1, SLC16A6, PLSCR1, FRG1, TCTN3, LRRC37A3, CCDC47, PRMT6, TRAPPC6B, VEGFC, LMBR1, KCNJ2-AS1, KCNJ2, CYP26C1, RNF32-DT, ENTPD1-AS1,
EPS8L3, GSTM3, HLTF-AS1, AMZ2, DENND2C, BCAS2, PECAM1, SCARNA2, TMEM167B, ENTPD1, CPA3, TSHB, LOC100507002, MIR4315-2, GEMIN2, PLEKHM1P1, MIA2, ARHGAP27P1, CC2D2B, LCOR, PSMD12, POLG2, AMZ2P1, NRAS, AMPD1,
SSTR1, FASTKD3, MIR607, P2RY12, CYP26A1, LOC729506, GPR171, CCNJ, MIR3157, ZNF518A, MTRR, MIR4458, RPL13AP5, MIR4458HG, LOC100288846, SEC23A, PIK3AP1, AGA, SEMA5A, SLC16A3, SNORD123, SNHG18, FBXO33, MIR5047, DDX5,
MIR3064, MIR4636, AKAP6, PRKCA, ASB5, HELZ, MAP2K6, STOX2, TRAPPC11, LINC01098, WDR17, SPATA4, C1QB, LINC00639, C1QC, MIR4684, IGSF10, AGTR1, MIR548D2, MIR548AA2, VIPR2, NEIL3, LINS1, NTNG1, EXOC6,
PAX9, HPS3, PDLIM3, WWC2, TAS2R1, GNA13, TM9SF3, C17orf58, CYP2C18, CLEC14A, MBIP, ZDHHC11, SLC25A21, SPCS3, ECE1, OPN4, SEC31B, PLSCR5, NDUFB8, SFTA3, LOC100506801, TAF13, CYP2C19, VAV3-AS1, CLRN1-AS1,
WNT8B, SLIT1, CP, CEP95, PKD2L1, HELLS, CCDC110, CFAP96, SCD, TENM3, UFSP2, ANKRD37, LRP2BP, USP48, CIBAR1P2, WWC2-AS2, LOC440461, CYP2C9, BLOC1S2, OLMALINC, SLIT1-AS1, SLC25A21-AS1, NKX2-8, DCAF7, HIF1AN,
NKX2-1, HECTD2-AS1, BPTF, RNU1-27P, EAPP, NOL11, PTCSC3, SNORA38B, NKX2-1-AS1, WAPL, HECTD2, LDB3, MIR4418, SNX25, RAP1GAP, RNU1-28P, RAB11FIP2, CASC2, CLRN1, SNX6, DCTD, CHUK, BRD9, FOXA1, INPP5A,
MGC45800, ARHGAP19-SLIT1, CCDC172, CCDC178, SNORA12, CWF19L1, ALPL, R3HCC1L, CLDN22, CLDN24, CFAP97, ZDHHC11B, NKD2, MIR4503, RWDD4, PCGF5, MIPOL1, ARHGAP19, KIF11, CDKN2AIP, CYP2C8, MYOF, CEP55, HHEX, FAM204A,
CFAP46, APOH, KPNA2, SLC25A4, CRTAC1, NBPF3, MIR1305, TTC6, TBC1D12, LOC652119, DUX1, PDE6C, ERLIN1, IDE, LINC00674, FRG2B, LINC01020, PGAM1, LOC389247, ING2, TRIP13, MMS19, ZDHHC16, PCGF6, PLCE1,
STAMBPL1, ACTA2, INA, EXOSC1, NKX6-2, LINC00867, RPEL1, TAF5, NOC3L, UBTD1, RRP12, RPP30, FRAT2, FRAT1, CACUL1, HTR7, FRA10AC1, BRMS1L, LINC02870, RALGAPA1, LOC100506688, GOLGA7B, LOXL4, NUDT9P1, POLL,
NT5C2, SMURF2, TM4SF1, TM4SF18, ENTPD7, PRORP, CPN1, LOC442132, NANOS1, PAX2, BTRC, DNMBP, DNMBP-AS1, ANKRD2, C10orf62, MIR1307, FAS-AS1, FAS, COX15, GOLGA7B-DT, PLCE1-AS1, LOC100506766, ATP5MK, DEFB125, ANKRD22,
SLF2, DPCD, MIR3158-1, MIR3158-2, ANKRD1, FBXW4, ABCC2, CUTC, LRRC27, C10orf95, C10orf95-AS1, SLC68A1, HOGA1, LINC00865, TSC22D2, BLNK, KIF20B, PANK1, ACTR1A, FGFBP3, FLJ37201, SNORA19, CNNM2, TPPP, PSMA6,
NUP85, SEC23IP, SLC12A7, MIR4679-1, MIR4679-2, GOT1, BORCS7, ZFYVE27, BORCS7-ASMT, CYP17A1, AS3MT, PIPSL, SLC25A28, MIR5186, PARG, CFL2, MCMBP, SFRP5, INSM2, NHLRC2, PTEN, MIR107, IFIT5, IFIT3, IFIT1B,
BMPR1A, INPP5F, DCLRE1A, LIPA, IFIT1, GPAM, CYP17A1-AS1, MMRN2, RICTOR, PARGP1, PPP2R3C, HPSE2, BAZ1A, PDCD11, TNKS2, MORN4, LIPK, WDR11-DT, CH25H, ADRA2A, MIR4682, AHRR, KLLN, PRLHR, MBNL1-AS1,
EXOC3-AS1, CEP72, SLK, SLC16A12, LIPM, LIPF, PDCD4, SNCG, ADIRF, ADIRF-AS1, MIR609, CFAP43, SRP54, GSTO1, MIR4482, IFIT2, SFR1, LGI1, LIPN, PRDM9, SRP54-AS1, PMCHL1, MARVELD1, FAM177A1, PPP1R3C,
BBIP1, AVPI1, PDCD4-AS1, LOC100506217, IGBP1P1, RPL13AP6, GUSBP1, ATAD1, RBM20, GSTO2, SHOC2, MIR548E, LIPJ, MIR4680, RNLS, STN1, ADD3-AS1, TNKS2-DT, CALHM3, SPRN, PI4K2A, CALHM1, CALHM2, DDX42, LINC01511,
MIR4681, WBP1L, WDR11, RNU6-26P, ADD3, SUFU, MIR4635, CLPTM1L, TIAL1, MINPP1, FGF10, MTG1, CFL1P1, MIR4295, EXOC3, ZRANB1, XPNPEP1, MIR4456, FAT3, BAG3, NSMCE4A, DNAH5, COL17A1, NUTM2A-AS1, NUTM2A,
LOC439994, NUTM2D, FAM245A, MIR4678, MIR936, OGDHL, ATE1OSP, SLC9A3-OT1, ITPRIP, SFXN2, LOC100288152, MED12L, PAPSS2, NFKBIA, AGAP11, MXI1, IRX1, SHLD2, FAM25A, GLUD1, FHIP2A, TRUB1, CDH18, SLC9A3, CFAP58-DT,
ATE1, CFAP58, MIR3941, PLEKHA1, NDUFS6, ARMS2, MIR3944, ECHS1, PAOX, SPRNP1, VTI1A, MRPL36, MIR4457, EEF1AKMT2, ABRAXAS2, EIF3A, CDH12, AADACP1, LINC01561, ZDHHC6, PLPP4, TERT, CSGALNACT2, SH3PXD2A-AS1, SUCNR1,
SMC3, CTNND2, C10orf53, AADAC, HNRNPF, SMNDC1, AADACL2, FXYD4, RET, CASP7, PLEKHS1, MIR4483, ARL3, RBM33, ZNF487, CCDC127, LOC441666, SLC6A3, BMS1, LOC401127, CCNYL2, LINC01019, PCDH15, LINC01194, ZNF33B,
TRIM8, PDCD6, RASGEF1A, LINC00839, PLEKHG4B, DYNC2I1, RPL9, GRID1, CDH9, DUSP5, MIR3924, MIR3156-1, ANKRD30BP3, ZNF485, ZNF239, TECTB, LIAS, PCBD1, LRRC14B, ZNF37BP, SDHA, ACSL5, CLDN14, SLC6A18, UGDH-AS1,
RSU1P2, CSTF2T, LINC02899, SGPL1, PRKG1, LINC00841, CDH10, LPCAT1, CHAF1B, MIR1208, MIR605, SORCS3, ATXN2, TRIO, JAKMIP3, GUCY2GP, NUDT13, LINC00840, MTRNR2L5, LINC00619, RIMBP2, IRX2, IRX2-DT, DCN, KERA,
LUM, WDR72, LOC100506858, EPYC, ATRNL1, MRPS16, DNAJC9, FAM149B1, P4HA1, GOLGA8DP, MIR4509-1, GOLGA6L1, RAD51D, MGAT4C, RFFL, RAD51L3-RFFL, TUSC3, GIT2, BRAP, ANXA7, CFAP70, UBE2QL1, PPP3CB, MSS51, LINC02145,
MIR548F1, DNAJC9-AS1, ANXA2P3, ACAD10, HLCS, MORC3, METTL25, TCHP, MED10, LINC00615, CCER1, ECD, IRX4, ANKRD13A, LOC100508329, C12orf76, CTXN2, SLC12A1, IFT81, TCF12, LIG3, USP54, TBATA, ASAH2, LOC100128554,
DDX50, TYSND1, VHRT, NEURL1, ANAPC16, CTBP2, ALDH2, ASCC1, MYEF2, ADAMTS14, SDHAP3, ANKS1B, CCDC59, DDX21, LOC285692, AP3M1, KIFBP, SLC24A5, KITLG, TET1, LOC728613, TMEM254-AS1, CRYZL1, SIM2, SLC6A19,
FNDC8, SLC25A16, RUFY2, DNA2, HNRNPH3, AIFM2, WSCD2, ADK, DOP1B, NLE1, PPTC7, SGCZ, TCTN1, POLR2M, SGMS1, SAR1A, CCL2, DUT, UNC13C, STOX1, MIR4277, CPB1, DNAJB12, CCL7, QTGAL,
MYL2, RAD9B, ATP2A2, DDIT4, ZNF830, CCT6B, CCAR1, MACROH2A2, VCL, GLTP, UNC45B, PPP1CC, CBR3-AS1, DONSON, LRRTM3, ZWINT, HVCN1, CCL11, CBR3, MICU1, ANAPC7, ATOH7, RSL24D1, PIGP, MSR1,
LOC145783, VPS29, GPN3, FAM216A, ARPC3, ALDH1A2, TMTC2, PTPN11, CCL13, MYO1H, PBLD, LINC00160, TMEM254, SNORD98, MIR1254-1, SEPTIN7P9, MAPKAPK5-AS1, LINC00290, MIR4676, CCDC63, CCL1, SCART1, LINC00999, CCL8, TTC3,
HECTD4, DNAH10, HSD17B7P2, WWTR1, KCNE1, ASAH2B, JMJD1C, SRGN, TRAFD1, DSCR9, LINC01426, A1CF, ASIC2, RPL6, CNPY1, ADAMTS16, TMEM132E-DT, MIR383, MIR1296, MIR1827, LOC100133286, JMJD1C-AS1, ACTR6, NAA25, DSCR4,
HTRA1, TMPO, TMTC3, RUNX1, MIR802, CEP290, MIR875, MIR599, SLC5A3, RAB27A, NSUN2, COPS2, MIR4716, MRPS6, GCOM1, MAPKAPK5, RIPPLY3, TMEM132E, HERC4, OIT3, PLA2G12B, MCU, SLC25A3, CCDC92, CBR1,
SNORA53, MIR1251, RMST, PHYHIPL, MIR135A2, CLIC6, SLC6A15, DEPDC4, GALK2, FLJ36000, GOLGA2P5, SIRT1, TMEM26, TENT4A, TBX5-AS1, MIR3657, TMEM116, ERP29, SYCE1, SCYL2, LINC01018, ZC3H11D, ZNF664, ZNF664-FAM101A, VPS26A, TMPO-AS1,
SUPV3L1, CCNB2, RLIG1, LOC643770, SYT1, NDUFAF4P1, LIFR, ITSN1, LOC100506403, MYPN, DYDC2, RFLNA, MIR4419B, GAS2L3, NR1H4, ADAM1A, VPS26C, DYDC1, MIR3612, KCNE2, EEA1, TANC2, RCAN1, MYO1E, ALX1,
CYP2E1, RUNX1-IT1, BLTP3B, SMIM11, FICD, FAM13C, MIR3650, SRD5A1, MIR4497, LIFR-AS1, FAM133CP, MIR4303, MIR4495, TRPV4, DNAAF4, FBN1, LINC00310, LOC728739, RNU6-36P, PLEKHG7, DLG5-AS1, LOC388820, MIR628, DNAAF4-CCPG1, ATP2B1-AS1,
LINC00596, SETD4, PPA1, SHC4, PAWR, RFX4, IKBIP, ZNF280D, MIR2116, LDHAL6B, ATP2B1, PIGB, MTRNR2L1, DNAJC12, CTNNA3, LOC100287944, NTS, SLC17A8, CCPG1, PYGO1, BCL2L2, PPP1R3E, PABPN1, BCL2L2-PABPN1, SART3,
SLC9A7P1, PIERCE2, EID1, KCNMA1, CEP152, LTB4R2, CIDEB, LTB4R, HOMEZ, TBX5, NOP9, HNF1A-AS1, HNF1A, C12orf43, TMEM119, ISCU, CORO1C, LOC100505978, DHRS1, LOC645405, C8orf48, LHX1, NRBF2, AA06, USP30-AS1,
USP30, RASSF9, SSH1, ALKBH2, MIR619, APAF1, DAO, FRMPD2, LINC00856, PRTG, IRF9, ADAM10, POLR3B, PRKAB1, TCP11L2, MIR4496, PMCH, DLG5, VPS33A, GARIN6, SPPL2A, SELPLG, TGM1, DYRK1A, FGF7,
CDK17, RNF111, BTG1, SLC35G3, FAM27E5, EGFLAM-AS2, BICC1, HCRT, GHDC, KCNH4, PARPBP, UNG, FAM227B, ATP6V0A2, KAT6B, CLIP1, TCTN2, FGD6, LRRIQ1, ADCY4, ONECUT1, LINC00926, RABGGTA, EIF2B1, CDK2AP1,
SLC16A9, FITM1, EMC9, PSME2, PSME1, EGFLAM, REC8, SECISBP2L, POC1B, LOC100131132, MYF6, SLC22A17, DHRS4-AS1, RNF31, DAP, SON, ATP8B4, DHRS4, MYO5C, RAB5C, HSP90AB4P, LINC00845, TFAM, TEX9, MNS1,
DCAF11, MIR1266, OAS1, FBXL7, RPH3A, NUP37, MYO5A, RFX7, GTF2H3, ZCCHC8, SPACA3, CAMKK2, NEDD8, NEDD8-MDP1, CARMIL3, UBE2D1, CHMP4A, TM9SF1, IPO4, TSSK4, MDP1, NR2C1, CMKLR1, GMPR2, LINC01619,
TINF2, POLDIP2, MIR4723, TNFAIP1, VMA12, SYCP3, MIR1252, CHPT1, ANK3, DHRS11, GLDN, DTWD1, TCERG1L, LOC728084, RILPL1, MTRFR, MINDY2, ELK3, ANAPC5, MIR620, NEDD1, RBM19, WASHC3, TMED2, IPMK,
DDX55, MIR3908, SLTM, PPP1R12A, CISD1, PCK2, RSRC2, SLFN5, TMEM97, OAS3, RASAL1, CIT, RIPK3, SCARB1, SBNO1, CLIP1-AS1, NRL, LOC100128908, C14orf119, MPHOSPH9, POC1B-GALNT4, GALNT4, OAS2, EGFLAM-AS4, CHRNA3,
P2RX7, CHRNB4, RIOK3, UTP20, PPFIA2, MGC15885, MIR1302-1, MYF5, OASL, GABPB1, CABCOCO1, MAPK6, OXCT1, RIC8B, RIMOC1, RMC1, LINC00649, LOC400863, MYH7, MIR208B, CMTM5, IL25, SEBOX, CPNE6, IFT20,
TAFA2, TSPAN19, FAM222A, FAM222A-AS1, EFS, RTKN2, DUSP6, NPC1, AP4E1, SNRPF, HSPB9, KAT2A, GLT8D2, SNRNP35, DHX58, DHRS4L1, CDH6, MYO19, MIR1178, CNNM1, DTX1, TUBA1C, TRPM7, GNB5, LDLRAD2,
REEP3, ABCB9, DKK1, PRKG1-AS1, DHRS4L2, ZNHIT3, MED13L, PLCXD3, TAOK3, C6, LOC100293704, ADCY2, LOC646938, AATF, ZFHX2, VPS37B, HDC, HIP1R, THTPA, AP1G2, DMXL2, CFAP54, GABPB1-IT1, FBXO4, GGNBP2,
DCAF13P3, MIR4278, TRAF4, MRM1, UBC, MIR5188, RNF212B, LINC01234, CEP83, ADAMTS7, RORA, ATAD5, MRLN, HCFC2, MYH6, JPH4, ASCL1, C12orf42, PIGW, ACIN1, NAV3, KNTC1, MIR4304, ASCL4, LOC100335030,
ATP5PO, LOC100507091, ICE2, MIR208A, NEDD4, MTERF2, TMEM263, CRY1, NTN4, ARL6IP4, OGFOD2, PITPNM2, VTN, P2RX4, LOC145837, GABPB1-AS1, SLFN13, RILPL2, SLFN12, LRMDA, CCDC62, WASHC4, TDG, LOC732360, UQCC6,
KMT5A, SLC41A2, ADAP2, SPATS2, TMEM233, PSMB11, LEO1, CDH24, CYP1A2, MIR4513, CCL14, CCL15-CCL14, MYBPC1, USP8, MKRN9P, CSK, TEFM, CCL23, GNPTAB, CRLF3, CHRNA5, CCL16, CCDC38, CBLN3, MIR4712,
PSMA4, SPIC, CCL15, HYKK, IFI35, FOXB1, PTGES3L, RUNDC1, RPL27, MINAR1, PEBP1, TTC41P, AARSD1, KCNJ6, ARL1, AQP9, RHOBTB1, KHNYN, EWSAT1, BCL2L10, CYP19A1, ARGFXP2, ATOSA, RBPMS2, MIR617,
CFAP90, ARPP19, KRT19P2, MIR492, TLN2, MIR4713, PSMB5, PSME3, CLLU1-AS1, LOC100133299, CLLU1, MIR1272, PDZD2, MIR2909, IGF1, DRAM1, POP5, SLC5A8, LINC00939, PIGS, LINC00844, LOC440292, SLFN12L, MIR423, MIR3184,
NFYB, NOPCHAP1, SUDS3, CEBPE, SPESP1, ANKRD33B, HSP90B1, VPS13C

Gene set: NCI-H2135
disease: non-small cell lung cancer (Cell Line Ontology, CLO_0008057)
